# PPM1B

Organism: Homo sapiens
Source: miEAA, NPInter precursor

microRNAs (3):
hsa-mir-222, hsa-mir-30c-1, hsa-mir-32
